Organism: Mus musculus
Source: miEAA, NPInter mature

microRNAs (6):
mmu-miR-21a-3p mmu-miR-302b-3p mmu-miR-302c-3p mmu-miR-375-3p mmu-miR-466l-3p mmu-miR-494-3p

microRNA set: Jund
